# otic vesicle formation (GO:0030916)

Organism: Homo sapiens
Source: miEAA, GO Annotations indirect mature

microRNAs (39):
- hsa-miR-140-5p
- hsa-miR-136-5p
- hsa-miR-335-5p
- hsa-miR-1247-5p
- hsa-miR-6884-3p
- hsa-miR-506-3p
- hsa-miR-186-5p
- hsa-miR-19b-1-5p
- hsa-miR-4691-5p
- hsa-miR-3714
- hsa-miR-515-5p
- hsa-miR-6792-3p
- hsa-miR-4793-5p
- hsa-miR-3910
- hsa-miR-199a-5p
- hsa-miR-338-5p
- hsa-miR-362-3p
- hsa-miR-495-3p
- hsa-miR-101-5p
- hsa-miR-145-5p
- hsa-miR-5691
- hsa-miR-105-5p
- hsa-let-7b-5p
- hsa-miR-3194-3p
- hsa-miR-524-5p
- hsa-miR-206
- hsa-miR-592
- hsa-miR-101-3p
- hsa-miR-548o-3p
- hsa-miR-124-3p
- hsa-miR-329-3p
- hsa-miR-5196-3p
- hsa-miR-138-5p
- hsa-miR-519e-5p
- hsa-miR-6805-3p
- hsa-miR-1323
- hsa-miR-1-3p
- hsa-miR-125b-5p
- hsa-miR-8485
